Set: ethanol metabolic process (GO:0006067)
Species: Drosophila melanogaster
Database: FlyEnrichr library GO Biological Process GeneRIF Predicted zscore
Set type: genes predicted for the term from their co-expression with genes already linked to it

Genes (49):
- aop (anterior open)
- aux (auxilin)
- Bap170 (Brahma associated protein 170kD)
- blanks (blanks)
- BoYb (Brother of Yb)
- Bub1 (Bub1 kinase)
- BubR1 (Bub1-related kinase)
- Cdc42 (Cell division cycle 42)
- CG3251 (uncharacterized protein)
- cmet (CENP-meta)
- cnk (connector enhancer of ksr)
- cos (costa)
- cpb (capping protein beta)
- dos (daughter of sevenless)
- drk (downstream of receptor kinase)
- E2f1 (E2F transcription factor 1)
- emb (embargoed)
- ena (enabled)
- Ge-1 (Ge-1)
- IntS14 (Integrator 14)
- Iswi (Imitation SWI)
- Klp61F (Kinesin-like protein at 61F)
- koi (klaroid)
- loco (locomotion defects)
- mst (misato)
- ncd (non-claret disjunctional)
- Nsun2 (NOP2-Sun domain family, member 2)
- Nup154 (Nucleoporin 154kD)
- Nup214 (Nucleoporin 214kD)
- Pak3 (Pak3)
- pav (pavarotti)
- pds5 (precocious dissociation of sisters 5)
- Pngl (PNGase-like)
- Prosap (prosap)
- Rab35 (Rab35)
- Rip11 (Rab11 interacting protein)
- sax (saxophone)
- scny (scrawny)
- scra (scraps)
- snama (something that sticks like glue)
- Spc105R (Spc105-related)
- step (steppke)
- sti (sticky)
- Strica (Ser/Thr-rich caspase)
- Tbce (Tubulin-binding cofactor E)
- trr (trithorax-related)
- Vang (Van Gogh)
- vimar (visceral mesodermal armadillo-repeats)
- zfh1 (Zn finger homeodomain 1)
